# BUD23

Organism: Homo sapiens
Source: miEAA, miRTarBase mature

microRNAs (15):
- hsa-miR-1238-3p
- hsa-miR-208a-5p
- hsa-miR-208b-5p
- hsa-miR-3978
- hsa-miR-4292
- hsa-miR-4308
- hsa-miR-4691-5p
- hsa-miR-484
- hsa-miR-6501-3p
- hsa-miR-670-3p
- hsa-miR-6749-3p
- hsa-miR-6791-5p
- hsa-miR-6792-3p
- hsa-miR-7113-3p
- hsa-miR-875-3p
